RLN3 (Homo sapiens): relations recorded in curated interaction databases

RLN3 interacts with RXFP1 (BioGRID/HPRD) [PMID 12506116, 22257012]; RXFP3 (BioGRID) [PMID 22257012, 24615237]; RXFP4 (IntAct/BioGRID/HPRD) [PMID 14522967, 24802387].